Organism: Mus musculus (genes given as human orthologs)
Source: Harmonizome dataset MPO Gene-Phenotype Associations
Set type: phenotype
Association: gene-phenotype associations from phenotyping studies of knockout mice
Measurement: association by various assays depending on phenotype

Genes (27):
ARTN, ASCL1, BAX, BCL2, CREB1, DLL3, DUSP1, EGLN3, ERBB2, ERBB3, FFAR3, GDNF, GFRA3, HRK, MAGED1, NF1, NGF, NRG1, NTF3, NTRK1, PDS5B, PHOX2A, PHOX2B, RET, SEMA3A,
SOX10, SOX11

Gene list: abnormal sympathetic ganglion morphology
any structural anomaly of the ganglia of the sympathetic nervous system including the paravertebral and the prevertebral ganglia, which include the sympathetic chain ganglia, the superior, middle, and inferior cervical ganglia, and the aorticorenal, celiac, and stellate ganglia (Mammalian Phenotype Ontology, MP_0001008)
Link: http://www.informatics.jax.org/searches/Phat.cgi?id=MP:0001008
